Organism: Caenorhabditis elegans
Source: WormEnrichr library Coexpression Predicted GO Biological Process 2018
Set type: genes predicted for the term from their co-expression with genes already linked to it

Genes (200):
aat-5 abts-3 acy-1 acy-2 aex-3 aex-6 amt-3 apa-2 atgp-1 avr-14 B0198.3 bug-1 cab-1 cal-4 camt-1 cat-1 cca-1 ccb-1 cccp-1 cdka-1 ceh-18 ceh-24 cfi-1 cha-1 che-12
cho-1 ckk-1 ckr-2 clip-1 cmk-1 cpna-4 cpna-5 daf-37 daf-5 dgk-1 dkf-2 dlk-1 dop-1 dop-2 dop-3 dop-5 dyc-1 dyn-1 eat-4 egl-10 egl-19 egl-2 egl-21 egl-3 egl-36
egl-8 exc-7 F10E7.9 F21D12.3 F54C9.7 feh-1 flp-1 flp-18 frm-3 gar-1 gar-2 gar-3 gbb-1 gbb-2 glc-3 glr-1 glr-5 gnrr-4 gpa-3 gpa-7 gpb-1 gpcp-1 grk-2 hda-4 hif-1
hlh-30 ida-1 jac-1 jnk-1 jph-1 K09E9.4 kcc-2 kin-1 kin-2 kin-29 kin-36 klu-1 lad-2 lgc-39 lgc-46 lgc-50 lgc-56 lgc-58 lin-14 lin-2 lin-59 lron-14 M03C11.1 madd-4 marc-5
mca-3 mec-1 mec-2 mec-4 mef-2 mgl-2 mgl-3 mrp-1 nca-2 ncx-4 nep-2 nhr-3 nhr-6 nkb-1 nlg-1 nlp-14 npr-16 npr-3 odr-3 olrn-1 pck-1 pde-1 pde-3 pde-4 pdfr-1
pkc-1 plc-1 plx-2 ptl-1 ptp-3 qui-1 rab-3 rbf-1 rga-6 rimb-1 sad-1 saeg-1 sbt-1 scd-2 sem-4 slo-1 slo-2 sma-9 snf-11 sng-1 snt-1 snt-3 snt-4 sol-1 sta-1
syd-1 syg-1 tag-180 tax-6 tbc-16 tbc-8 tmc-1 tom-1 tpa-1 trk-1 trp-1 trp-2 twk-17 twk-39 twk-43 twnk-1 tyra-3 ubc-17 ubc-21 unc-10 unc-103 unc-104 unc-13 unc-14 unc-16
unc-17 unc-18 unc-2 unc-25 unc-31 unc-36 unc-41 unc-43 unc-44 unc-47 unc-49 unc-51 unc-53 unc-58 unc-64 unc-7 unc-70 unc-73 unc-77 unc-79 unc-8 unc-80 unc-9 zag-1 zfh-2

Set: positive regulation of cell death (GO:0010942)
